Organism: Arabidopsis thaliana
Source: miEAA, miRBase Seed family mature

microRNAs (4):
- ath-miR5635b
- ath-miR5635c
- ath-miR5635a
- ath-miR5635d

microRNA set: GUUAAGG
